# protein localization to plasma membrane raft

Organism: Sus scrofa
Source: Gene Ontology annotations
Aspect: biological process
Evidence codes: IEA electronic annotation

A process in which a protein is transported to, or maintained in, a location within a plasma membrane raft.

Genes annotated directly (1):
- FLOT2 (flotillin 2): involved in, IEA

Identifier: GO:0044860
Parent terms: is a protein localization to membrane raft; is a protein localization to cell periphery
